# superpathway of serine and glycine biosynthesis I

Organism: Mus musculus
Source: MouseCyc, ConsensusPathDB

Genes (6):
- Phgdh (3-phosphoglycerate dehydrogenase)
- Psat1 (phosphoserine aminotransferase 1)
- Psph (phosphoserine phosphatase)
- Shmt1 (serine hydroxymethyltransferase 1 (soluble))
- Shmt2 (serine hydroxymethyltransferase 2 (mitochondrial))
- Vps29 (VPS29 retromer complex component)
